microRNA set: Jarid2
Species: Mus musculus
Database: miEAA, TransmiR Transcription factors precursor

microRNAs (117):
mmu-mir-1224 mmu-mir-1912 mmu-mir-1903 mmu-mir-9-2 mmu-mir-6973b mmu-mir-149 mmu-mir-764 mmu-mir-6236 mmu-mir-3081 mmu-mir-6990 mmu-mir-6984 mmu-mir-5709 mmu-mir-3473f mmu-mir-1895 mmu-mir-615 mmu-mir-6241 mmu-mir-3106 mmu-mir-7239 mmu-mir-1199 mmu-mir-7025 mmu-mir-5129 mmu-mir-3075 mmu-mir-1932 mmu-mir-7057 mmu-mir-3967
mmu-mir-203b mmu-mir-1948 mmu-mir-5624 mmu-mir-135b mmu-mir-203 mmu-mir-1843a mmu-mir-6405 mmu-mir-6546 mmu-mir-1901 mmu-mir-9-1 mmu-mir-448 mmu-mir-6958 mmu-mir-5046 mmu-mir-574 mmu-mir-7044 mmu-mir-691 mmu-mir-486b mmu-mir-193a mmu-mir-5710 mmu-mir-7047 mmu-mir-9b-3 mmu-mir-449b mmu-mir-7225 mmu-mir-490 mmu-mir-7019
mmu-mir-7041 mmu-mir-7218 mmu-mir-6538 mmu-mir-8109 mmu-mir-12203 mmu-mir-375 mmu-mir-12200 mmu-mir-124-2 mmu-mir-6403 mmu-mir-8106 mmu-mir-12205 mmu-mir-486a mmu-mir-873a mmu-mir-1911 mmu-mir-8104 mmu-mir-3473c mmu-mir-6898 mmu-mir-6901 mmu-mir-6939 mmu-mir-7056 mmu-mir-101c mmu-mir-763 mmu-mir-7217 mmu-mir-592 mmu-mir-1247
mmu-mir-330 mmu-mir-129-2 mmu-mir-688 mmu-mir-12201 mmu-mir-489 mmu-mir-346 mmu-mir-8105 mmu-mir-455 mmu-mir-1264 mmu-mir-694 mmu-mir-5126 mmu-mir-504 mmu-mir-488 mmu-mir-10b mmu-mir-449c mmu-mir-7658 mmu-mir-128-2 mmu-mir-449a mmu-mir-7080 mmu-mir-9-3 mmu-mir-340 mmu-mir-9718 mmu-mir-196b mmu-mir-9b-1 mmu-mir-8095
mmu-mir-483 mmu-mir-5120 mmu-mir-3552 mmu-mir-1962 mmu-mir-3067 mmu-mir-21b mmu-mir-876 mmu-mir-653 mmu-mir-6917 mmu-mir-1298 mmu-mir-6336 mmu-mir-129b mmu-mir-551b mmu-mir-124-3 mmu-mir-3093 mmu-mir-12181 mmu-mir-1190
